Organism: Homo sapiens
Source: TFLink, small- and large-scale evidence (part 2 of 5)

Targets, continued:
SART3, TMEM217, TFRC, ZFAT, HOMEZ, ASGR2, CD109, ALDH18A1, SYT10, DBI, MEP1A, INTS3, KIAA1328, CYBB, GGT7, ZNF676, MRPL45, MOK, FZD8, EDDM13, CD300LB, SC5D, LLGL1, ULBP2, ZDHHC17,
BNC2, TPH2, TYMS, GOT1L1, CALD1, TMEM186, MLLT6, GIMAP6, USP45, ROBO1, C12orf42, PPFIA3, WDR36, INSC, F2R, PDE6B, CABLES1, MTERF2, DNAH8, CDIP1, CCNF, TFR2, TSC22D2, RPL4, PTK2,
GTF2H1, IGLV2-8, LGR6, SRP68, AHNAK, THBS3, ZNF670-ZNF695, PSME3, PDE1B, KIF17, KIRREL2, VAT1L, FAAH, GPAT4, DHRS3, PML, IDO1, XAB2, AIM2, GSTK1, CLDN11, CPXM2, ZNF76, GRIFIN, LAP3,
CFAP43, SIK2, HDHD2, CCT6A, RRAGA, BICDL1, LYRM1, XKR4, ZNF341, ACTR8, AARD, THAP2, MARVELD3, TUBGCP3, SYNJ2BP, SKIC2, OR6C2, CD300E, AKAP3, TEX2, OSTF1, TG, FRMPD2, TBL1X, RBBP5,
PCDHA4, KSR2, LIMD2, VPS18, H2AP, ACMSD, HECTD3, ANO6, TEX11, CCNJL, ENPP6, ZNF419, ANKFY1, WDR1, GTPBP8, C1orf87, OR8U1, C1QBP, ZNF354A, PPM1H, FEM1C, CCDC39, CLEC19A, CCL23, PDIA4,
PLTP, GPS2, CD8A, RSBN1L, UBE2L3, NT5DC3, BTNL8, P3H1, VPS13A, GSPT2, CD209, DIAPH1, ANLN, AMZ2, PTPRT, PRKACA, SIPA1, RIOK1, PABPC1, HRNR, EPB42, SAMD3, ST8SIA4, FAM228B, LRRK1,
SNX5, COQ4, STT3B, SIGLEC15, LRRC41, PPP1R3E, SLC15A5, PARS2, MLH1, EDN1, LMLN, DNAH3, TMPRSS7, KLF11, ZFYVE27, RWDD1, YTHDC2, RNF114, GPR68, NEDD1, CAMK1G, RSAD1, AGER, APLP1, FBXO46,
ORC3, P3H3, CNPY2, SLC31A1, PIK3R4, DCLRE1A, GOLGA1, TRIM4, NPRL3, IDH3B, DNASE2, RFT1, TCEAL1, UBXN10, RHBDF2, RIC3, OTUD7A, LDLRAD4, HIGD2B, ICAM4, DYNAP, NEURL2, NAMPT, FIBIN, PSMD9,
FAM135B, PSMC5, LIN54, RNF187, ZMYM1, ATP13A1, WFIKKN1, GPR21, SRSF5, CCNY, UBQLN1, CALHM3, ARSL, SDC1, DROSHA, ZFYVE26, VGLL3, PIK3C2G, GAS2L2, SHOC2, ALG2, BNIP3, RHOU, ADAMTSL5, RNGTT,
SLC22A2, ZIM2, TWSG1, EGR1, CYP2D6, PHF20L1, ITIH1, CDKL3, ZNF639, UBXN4, KLHDC2, ZNF551, TOPBP1, ABLIM1, NEK7, HABP2, ANGPT1, CYRIA, GABRE, SYDE1, ZNF853, EMX1, COX6A2, DNAH6, EMC7,
CCDC183, NTRK3, SDHD, RAD51B, ACSF3, TMEM45A, NSFL1C, PDE3A, TEKT3, KLHL36, CD248, IGSF11, SMIM26, CRYBA4, EXO5, COMMD7, SNX1, TMSB10, EPHA1, CASP12, NTN4, CLPSL2, TSLIG1, RPL37, SYBU,
SHOX, WDR45B, MYO3B, PANK4, DLEU1, OR51B2, UNG, ZNF350, PEAR1, IGLC7, ADPRH, GADD45GIP1, SCARF2, FAM133B, C2CD3, CRADD, OR9A2, CCDC30, DCAF12L2, EFCAB13, NDP, HERC1, CYP3A5, MLST8, HBG1,
TLR3, CLASP2, PCDH15, CDAN1, MYL6B, KLK15, GALNTL6, ADCY6, SKA1, KRT18, SKA3, SMC4, NAGK, BPTF, PEX11A, NDST1, CLEC4D, PLA2G6, PANK2, MTMR8, SUN5, DZANK1, SNRPA, GPR180, NEK1,
SLC20A2, ADAMTS6, ZNF200, PTMA, FZD9, PSMD13, IL6ST, SLC7A2, TSPAN31, NEUROD6, ZNF324B, LRP11, CTNNA1, EIF4EBP1, TIRAP, PRKAG1, RBFA, RAB27A, SNRPN, FBXO33, MTCP1, MAP6D1, DNAAF2, TRIM26, FGD3,
UBE3D, RALGAPA1, YWHAZ, TERT, ELOVL7, RPS13, IGHV3-23, AIF1L, TRIM66, PPRC1, TALDO1, CD300A, DPF2, ABCG1, GCSAML, TBC1D9, HRAS, SON, ILDR1, EXOC8, MPLKIP, TOMM40L, KRT10-AS1, RMND5B, IGLV2-23,
ADRA2C, MTCH2, RPP25, VEZF1, GLRX2, AHDC1, H3C15, EIPR1, TRIM56, ATP13A4, JMJD4, STAT5A, RNF168, SLC1A4, SLC26A10P, EIF4A1, ZNF280C, PHACTR1, PRRG4, SLC71A1, ABHD4, UBAP1, IL6, GLRX5, COL23A1,
LIG4, CRLS1, ANKRD26, RPL24, UBE2V2, GFPT2, UFD1, STK32C, TMEM106C, ZNF786, PROKR2, NOP16, LOXL1, ATP11C, ZNF747, C10orf90, CDK18, OOSP4B, POLR3GL, TAF10, OGDH, PKDCC, DPYD, DEFB110, TAP1,
NUP58, SP6, CDH2, ATP4A, SPN, UNC119, MSMB, TIMM10, ARHGAP42, DTX3L, TRIAP1, RDH10, TM7SF3, ACOT6, METTL25B, PAIP1, STATH, FSTL4, PRM3, ZNF880, OARD1, KIAA1586, KMO, TEAD3, PAXBP1,
KDM1A, GARIN5A, TSNAX, BCS1L, AQP7, IRF6, MYO10, CX3CR1, KAT2A, RANBP3, ANTKMT, CPEB3, CCDC149, CHURC1, OR10J3, MICU3, PSAT1, CRYAB, SIRPD, C1orf232, SNX6, GFUS, KIF26A, MOSPD1, RAD51D,
SPAG7, USP53, PIWIL1, PDZD8, PPFIA4, FAM182B, CYP51A1, PCSK6, MYCT1, CD80, ADGRB3, GARNL3, RGS2, ENPP3, LAMC3, AAR2, GUCY2D, STN1, HSPG2, GPHN, CNDP2, UBASH3B, TCF19, COLGALT1, SERBP1,
CCR2, RIIAD1, RB1, CDC37L1, KAT6A, RPL18, RNASET2, IZUMO4, RAD54B, TSSC4, CDC34, FRG1, TMC6, DKK4, EGF, SLC17A4, MTNAP1, PACS1, KMT2A, ATP5F1B, LYST, RASGRP4, GHRHR, RXFP3, CPN2,
IL31RA, CYP2E1, NRXN1, LSP1, CIROP, STAP2, ZFP30, SORBS1, GNAZ, CGA, SLFN5, CEP63, HERC2, TMTC2, PFDN5, SVOPL, NUP85, OPHN1, RTL6, STX6, MS4A2, MFRP, PTX3, RNPEPL1, ARSG,
CHRNE, FOXN1, CYP4B1, FDX2, RPL13A, SCYL3, KLHL33, CFAP184, ZNF592, ANXA8L1, SERPINB1, YRDC, ITGB5, IER3, SUMO1, SDCCAG8, PTPRH, HARBI1, DRC10, ZDHHC5, DUSP16, RBFOX2, MKRN2, OR2A1, TNNI3K,
TOX4, TBC1D16, ZNF814, CCDC157, ZC3H12C, ZNF511-PRAP1, LRRC23, CIPC, SLC35F5, ZNF813, DYNC1I1, VPS39, PSMA1, RHEX, MME, FOXF1, SLC7A13, PHF21A, MAP4K1, AGL, VWA5B2, MTA3, RHCG, IFNAR1, ELAVL1,
TTLL10, PLSCR4, LSS, ANKMY1, PIK3C2B, TESK1, SCRT2, DOCK4, UPF2, TNNT3, CEMIP2, KLB, CPEB4, STAT4, KLHL25, RPS15, LHPP, ANAPC1, LRRC1, CREBRF, CMBL, ENHO, ZFX, KCNJ16, CR1L,
TNFSF9, RPUSD2, ATP1A1, PCDHA7, MKS1, RTN4IP1, DNMT3A, BEST2, PPM1L, SLC5A2, RAD54L, BRMS1, IDO2, SDK2, POLM, SAMD9, WNT11, TLN2, ZFAND2B, PCDHGA10, ZNF660, LOC730098, ASRGL1, FAM227A, DYNC1I2,
TSNARE1, MARCHF3, SLC31A2, CLEC14A, TBC1D25, RPS29, PRAC2, MAP3K3, SACK1G, IQSEC1, RRP1B, UFM1, RGS12, CYP2B6, PRELID2, PRICKLE2, C1R, TMEM129, LPIN2, SOX9, CIAPIN1, ATG7, SLC60A1, NR2C2, LYRM2,
CTTNBP2, MAGI1, HFM1, PALMD, CYP7B1, SLIT1, MEF2B, DDX41, BTBD3, FLI1, DPPA4, EDRF1, DEPDC1B, L2HGDH, OCEL1, P2RY2, ABTB1, TOP3A, RARB, ITPR2, PADI4, TUBGCP4, OR5I1, POLR1C, XRCC3,
MYOM3, ARHGAP29, UBE2I, COX7A2L, PIGH, TAF5, IGLV3-10, LZTS2, FKBP11, KIR3DL1, CD300LF, FAM53B, TRIM28, LIMS2, CDCA5, IMP3, FAM20A, SPRR2G, TAC4, HNRNPL, CD63, CDC50A, FCER1G, SLC26A7, TMEM192,
KCTD10, KANK4, NOMO1, STXBP2, SSNA1, LIPE, SMC1B, ZFP91, FAM24B, TENM2, GLUD1, KDELR2, PPP3R1, TGIF1, PRB3, APOL2, DNM1L, CASQ1, FAR1, DIXDC1, TRIM45, GIT1, RSL1D1, FAM177A1, PLPP2,
ARPC4-TTLL3, ZFYVE9, RNF216, IGHV1-3, UBOX5, ZNF594, PTPN14, DOK3, CLEC2B, SGO2, ZDHHC16, RPP38, EXOSC10, CAMSAP3, COL5A2, MYOF, CDV3, DDX21, C9orf78, TRMO, CDHR3, IL13, LRRC57, APOBEC3D, KRT73,
IL36A, NFATC2IP, TINF2, ATP9A, TARBP2, GRAMD1A, PRAF2, MCHR2, PDE7A, SEC24D, PRKCSH, DPY19L2, KCNK12, ARLN, SEPTIN10, DCAF12, GAPDH, CIART, OAF, ALPK1, DLST, SYNPO, POLE, PYM1, FIBP,
CTU1, ADGRB2, DEDD, C5, TRBV28, FDCSP, ENKD1, FANK1, TAC1, VWDE, TRAK1, PAF1, TRPM2, ZNF217, BIN1, RNF13, GSTP1, CMC1, PPFIA2, TGFA, IFT172, CTSE, TTC13, NDUFAF4, SMC1A,
HYAL4, UBE2D2, LRRTM3, RMC1, ARHGAP12, NPHS1, UCP2, SPESP1, INSR, PYGO1, OLR1, VANGL1, NETO2, SPRED3, OGFRL1, MTG2, ZBTB7B, ZBTB39, ARAF, SBF2, SOX13, CBLN2, SNX15, EDARADD, CCL17,
OR10V1, ZC3H13, MBD1, SGO1, KRT75, FIMP1, TCERG1L, GTF2H2C, AP3M2, C6, ZFAND1, DTYMK, CD2AP, PARVG, LONRF3, IL20, TEDC2, ARHGAP24, DHRS12, UCHL1, PUS3, AARSD1, MT1X, UBA52, NINJ1,
SAMD11, BICD1, RGS7BP, MKKS, SAP30L, CBFA2T3, LECT2, ZDHHC24, FARSB, MDN1, NAGPA, FKBP8, STX2, PRR34, CDK19, TOM1L2, CLK3, ABCB4, TPD52L2, AZGP1, SCLY, PUS7L, CTBP2, TRAV4, LINC02218,
SLC23A1, KLF16, CENPB, CLDN14, SEC16A, BBS12, SMIM5, FGF19, GPR161, NR2C2AP, TRBV19, HLA-A, CCNI2, AGO1, SPAG1, SUOX, ACOX2, IGLV3-12, KCNS1, ARL2, RNF223, NRBP2, GTPBP4, ZNF865, RPS6KA2,
GTF3A, OSBPL5, MRPL50, CFAP57, XPC, STRBP, VMA22, AARS1, SNX10, CPM, NPTXR, PABPC5, CIDEB, DCAF4, CRY2, DUXB, STING1, WNT9A, ZNF780B, DAAM2, SCT, CRELD2, POLA1, ZDHHC1, SH3GL1,
OR5AN1, SLC75A1, PNLIPRP1, TIAM1, NCAM2, CALCOCO2, FBXW2, SYNRG, RGS1, TRBV5-7, GREM2, PDZD11, RELL2, PCNX3, SIX5, ZC3H8, CDR2L, TTC39C, GPR158, KRT222, POGLUT1, PRR19, NDUFS8, PNO1, TMEM44,
SKIC8, TRAJ5, EFNA1, STK36, IGHV4-28, NOP10, DNM2, RTF2, NPBWR1, KLF9, COQ3, MCM2, PRRC2B, KIT, TYRO3, RBP4, DAP, CCER2, AP1S3, MAST3, DUX4, MCM10, MIR9-1HG, STX18, S1PR5,
TTK, HTD2, TEX54, PSMA2, EDC4, HNRNPU, AK1, PPP1R27, MRPS21, TMEM40, COPZ1, GDAP2, BDNF, INIP, ARHGEF12, OSBPL2, TMEM65, ORAI3, SACK1F, GFRA1, MORN3, IGF2R, TRDJ3, SLC5A11, DIP2C,
AKR1C3, APOF, GRIA2, CNTN1, ST3GAL1, EIF3I, COX6C, OLA1, TMEM200B, U2SURP, BRCA1, COBLL1, KCNMB1, CPA4, CPAMD8, ARMC12, TRAJ31, ARIH1, TBC1D31, UBR2, HES7, CCBE1, SAMD4B, PDLIM5, GOLGA7B,
IFITM1, HLTF, SLC7A8, MRPL28, UTS2R, TMEM115, PLEKHM3, DNMT1, UCHL3, PSMB5, BCAM, HMOX2, ZC3H12B, ZNF623, TMEM106A, KRABD4, SEMA6B, SEMA3C, DNAJB13, SF1, FXR2, PIMREG, MYCL, ARHGEF25, HBM,
ADRB3, RINT1, FAM78B, TMEM132A, ANKRD17, NUFIP2, GNMT, NCKAP5, CHML, LAMA3, OR2K2, PLCB2, SRSF7, TSPAN18, ABCC5, TRIM6-TRIM34, ZNF772, LAMA1, RIPPLY1, KRTAP4-3, DNASE1L3, NDC1, PLB1, ARHGEF28, ZFYVE21,
SCGB2A1, ADAMTS12, OR5L2, HCFC1R1, STX3, ZNF662, FKBP1C, TOR2A, AMDHD2, LINGO1, RPL12, OR5AP2, SLC26A8, IGHV3-72, RGR, EPPK1, MED25, GNB1L, DDX59, WDR37, GABPB1, GLT8D2, PIP4P2, UNC119B, TEF,
LYPLA1, GARIN2, OR5BS1, C3orf22, ST7L, TTC3, ADCY7, ZNF573, ANKRD50, TGFB1, EMP3, IMMT, ARHGAP40, MYLK3, ZNF417, ARHGEF18, ZBTB48, WFDC1, SF3B5, LUC7L3, LRRC38, RAB40AL, FBXO4, MROH1, TCIRG1,
AKT2, SETD9, RNF19B, SHMT2, DIS3L2, HOXA3, PRPSAP1, FGFBP2, IGLV4-69, AP2M1, BLVRB, COL6A1, LRRC70, LHFPL3, RBKS, MAP4K5, PCGF3, NUTM1, RPL22L1, JAML, JAZF1, HAGH, GTF3C1, STARD13, MAGOHB,
ATP13A2, SLC35B1, IQCB1, PJVK, CENPK, KICS2, SH3GLB1, OR7G3, KCNJ3, ZNF649, MTMR9, UGT2B7, MTRNR2L13, UTP25, ARMC5, RASSF10, TMEM223, CAVIN2, NANOG, TTC32, SLC6A8, SAMD7, OTOL1, UNC13D, SUGP1,
CADPS, NUDT9, C5orf58, PTTG1IP, UCHL5, ATG12, ELFN2, CCL19, KLHDC9, GDF9, FKBP9, MAP7D1, ECT2, GPN1, NKX6-2, LGALS4, MIR1915HG, PCNX4, C3orf49, GREB1L, DHRS7B, ABCC2, FKBP7, OSBPL11, TECTA,
CCND1, KLK6, SLCO1A2, BTF3L4, RPS10, C2CD2L, YPEL5, OLFML1, PCDHAC2, COPG1, PGAM4, GYPC, ICE1, KCMF1, EXT2, MPRIP, PHAX, SUDS3, ENKUR, EMC4, ATXN7L2, ODAD4, WWC1, SERPINA11, JAKMIP2,
SAG, SF3B6, ALG13, KANTR, SERPINB9, SLCO6A1, FUZ, LMO7DN, EZH2, UBN1, RSRC1, FSD1, TRAV8-3, BLACE, CHRND, ETNPPL, MFAP3L, PIBF1, TM4SF1, MSC, TTC23L, SLF2, PRKAR2B, STX11, SCTR,
NAIP, GPRIN3, EIF3D, TBXA2R, SCRN3, TMEM248, CNOT9, CDHR1, ZIC1, AGAP4, EEF1AKMT2, LRRC61, PACSIN3, MTG1, TMEM158, ANKRD18A, NKD1, CCDC34, PIM3, SLC9C2, SPSB4, PHLDA2, BATF2, ALPK2, GABBR1,
ZNF790, BTRC, UHRF1, CD86, IPMK, MROH8, IGHMBP2, PTPN6, TSPAN6, SLC35C1, TTLL3, NFU1, AIFM2, LCOR, HMGB1, FAM229B, WFS1, RNASE8, PGAM1, LMTK3, TMEM50A, FAHD1, RAC3, LYZL2, PRPH2,
HOXA13, FITM2, ATP7B, FBXO2, NDRG1, SERTAD4, ZNF34, SYT17, ZNF652, RRAS2, SLC7A5, MAGI3, TNFRSF17, BNIP2, CCDC71L, TAS1R3, MFAP2, HOXB2, NDUFC2, GALNT15, DNAJA4, NLGN2, SNRNP70, RAB29, BCAT2,
HMGXB3, RNF148, TNS3, HES5, XPO7, FKRP, PCID2, PIM2, SRSF10, UTP23, FTSJ1, MROH2A, HSPA1B, ZC3H7A, WDFY4, MB21D2, HNRNPK, SESTD1, PIAS2, OLFML2B, MRTO4, OFD1, INTS7, CNOT3, MRPS11,
FBXO21, JAM2, GGCX, R3HDM1, OR7A5, ELOVL6, CDC23, ZMIZ1, RPGR, SECISBP2, FAM78A, ENPEP, OIT3, AAGAB, ITPRIPL2, GPX8, PDK1, ATF6B, RAPGEF5, CD53, ECHDC3, FRMD1, SNX9, PHF19, SARS1,
INTS6L, JUP, MIEF2, CHEK2, GYG1, NOX5, EREG, PPP2R1A, MTRF1, COX4I1, ELAC1, IP6K1, CBX3, RAB17, IFFO1, HADH, TNFSF4, LCN12, STXBP4, TIMM21, MID1IP1, ABHD16A, ETHE1, CEP57, SULT1B1,
ZNF556, GLCCI1, SELP, RREB1, OMP, CPSF4L, FYRD1, ZNF66, ZNF836, RAB7A, DCAF13, CAAP1, OXT, PRRG1, ELMOD3, TPRG1L, STAR, GSTA4, PRX, SLC19A2, USP6NL, ARAP2, GALNT6, ZNF256, RSRC2,
CEP295NL, POLR2J3, SRRT, POLB, OTC, CCDC152, SPDEF, MARCO, IRX3, POLR3H, CCDC97, LRRC32, LRCH3, RPS21, PTAR1, TTC21A, SLC2A4RG, IRF3, VWA2, AGBL4, HTR1F, NAPSA, DNASE2B, MRPL19, RPH3A,
VRK3, HOXB4, TRGJ1, SETD4, FCMR, PXDNL, BLNK, SEPSECS, F7, UTP11, FASTKD4, TRMT2A, TRAV2, GFM1, PTPRS, ATF7IP, RNF123, BCL2, IGLL5, NLN, CSKMT, RFFL, DDX23, ZNF471, PROP1,
KRT36, BCL7A, RPS23, PKP3, GPX1, TENT2, KRTAP4-2, CUZD1, SNAP25, PPP1R14B, ADAM17, S1PR2, ALG1L1P, CREM, COX7C, GUCA1A, PPY, NPRL2, TRBV5-5, SNAI3, BIRC6, IGLV5-37, ENSA, RBM48, DIPK2A,
STXBP3, CDC26, ZNF286A, NETO1, SLC38A12, ATMIN, ZSWIM4, NQO2, VSNL1, PRSS55, DDX19A, QSOX1, AGR3, HDGFL3, MTHFS, CMPK1, CEBPG, ADPRM, FBL, NUDT16L1, TTC24, MTOR, TPT1, HMGCS2, TLL1,
TACC3, DLGAP5, CWH43, KRTAP19-5, ESAM, SEL1L2, SLAMF8, TRAJ12, DRC4, IGSF9, STRIP1, PTPA, CFHR3, FAM110C, TMEM275, NOS1, APPBP2, LCN2, NXPE1, CIRBP, CCDC190, OSER1, CADPS2, YIPF1, SLC8A3,
PLG, ULBP1, PUSL1, COL4A5, TSEN15, ABCC4, LRRC63, GABBR2, EN1, BEND6, FERMT3, DCAKD, FGF12, ZFP36L1, USP10, SLFN12, TRMT10B, SERTM1, PLAA, SLC25A32, SLC52A2, ADAMTSL4, GTF3C4, KDM8, RBBP9,
CYB5D2, SLC25A33, HVCN1, ERVV-1, RESF1, ZNF585B, CEP128, PAPOLG, KRTAP20-1, CNBP, PCDHGB2, EBF3, RBM12B, PDX1, RHPN1, IMP4, MON1B, CDYL, AGBL3, TCHP, KCNT2, VSTM5, TMEM131L, MMS19, SLC2A8,
ILDR2, PUM3, SERPINA5, PKHD1L1, ARG1, NAXD, TAF7, SHTN1, ARHGAP39, TRPV6, CFAP68, CCDC59, PFDN1, CHSY3, LARS2, STK4, ATG4B, SPMIP8, ANKRD39, PHKG2, IL20RA, SCNM1, SNTB1, IGLV3-9, SDF4,
MPL, KRTAP16-1, TRAJ37, KCNH8, CNOT10, EPHA3, GJC1, COL6A2, OR5M9, PRKCQ, CTSH, ACOX3, H2AC6, IGLV1-40, PLN, ACYP2, ISCU, CYP3A43, PAWR, KAT2B, CARTPT, SDHAF3, NDRG4, ANKAR, GGA3,
TTC5, YWHAB, RNF217, MLLT3, AASDHPPT, PRSS35, EXOG, GOPC, CHEK1, SCRN2, ZEB1, INO80D, RSPRY1, FUNDC2, LCNL1, PBOV1, DSCC1, GOLGA5, TBL2, UEVLD, GCC1, STXBP1, LINC02914, COPS6, UFSP1,
CEP19, PLEKHG5, TXNDC2, COPS5, MFSD2A, SLC25A17, THSD4, GPX4, FBXO34, CRLF3, RAD9B, CGRRF1, MAP4K2, BMX, UHRF2, OR9Q1, PCSK5, KIF18B, DGUOK, TRIM24, PDZD9, ECRG4, FAM234B, LTO1, CHCT1,
ECE1, IGLV3-27, GUCA2A, NCF1, C2orf81, VAPB, IFT81, DPPA2, IGLV9-49, MSL2, LRRTM4, PRR7, XG, XYLB, BTBD19, RIC8A, WNK3, TMEM69, TM9SF1, SPCS2, FAM91A1, PIGS, ATP6V0A4, DLGAP4, WDTC1,
ADAMTS16, MKRN1, STK11IP, ATF4, H2AZ2, ZHX2, DUSP7, FAM3C, SRMS, OSGIN2, CYB5R1, AHSA2P, RTN3, ZNF382, KRT38, UBXN2B, XCL1, SH2D2A, CYP27A1, FAM120B, IGBP1, TMC1, DDX47, SETD3, TTLL1,
SCRIB, EXOC1, IYD, CFAP58, ANKRD36C, G6PD, CC2D1B, NFE2L1, ZNF570, UQCC5, SEPTIN6, STX4, RPS14, SNAI2, CARD17P, PHC2, ZAR1L, AGTR1, HSD3B2, M6PR, TFAP2B, ACAA1, SSR2, NRIP3, CFLAR,
USP44, OR7D2, ABRA, COPS4, IRS2, DTD1, ZNF569, EPHB2, TMPRSS11D, JAGN1, RSAD2, RPAP2, RCHY1, MT2A, REXO2, TMEM18, MRPL46, DNAJC6, ULK4, MTF1, CLPSL1, PBXIP1, UBL7, LCA5, BRSK2,
TXNDC15, RAB38, ZDHHC12, ATP6V0A1, USP41P, CXCL14, CLU, LTV1, CCNDBP1, SLC25A43, FLVCR1, MAPK8IP2, ADCK5, RBAK-RBAKDN, SLC13A2, TMEM147, STARD5, ABCB6, AMBP, OR8J3, SLC25A40, IGHV3-21, ARID3A, RIOK3, IGLV3-25,
WDR59, CLDN23, DNAAF6, HBP1, LRWD1, SWI5, PCDHB8, ATXN7, SULT1C3, SLC34A1, WBP2NL, CD27, HNRNPF, ATF5, MRPS12, ACAD11, ZNF646, CPT2, ARL2-SNX15, SAXO4, TXK, ST18, FMR1, SYNJ1, AGA,
MS4A6A, NSUN5, CTPS2, TRAV8-2, EGLN3, DSG3, RTCA, ADAM21, MED26, SHROOM1, TASOR, POU2F3, CFAP47, TRIM47, MBLAC1, AAK1, TET1, DEFB127, ATP5IF1, NTM, ACHE, FBXL2, MED12L, ATP6AP2, AHRR,
PSMD6, HTATIP2, C5orf34, ZNF888, APOL6, LRP1B, SLC35D4, KCTD15, NOM1, STAT1, SMYD3, ACRV1, KANSL2, WASHC2C, NBEAL2, MEFV, BRME1, ZSWIM3, NSDHL, CXXC4, CAPZB, RAMP2, GABPB2, CNOT1, ARIH2,
VPS26C, SHANK2, LGALS1, HBEGF, GLIPR1L2, PA2G4, ERFE, P2RX1, TMEM101, TRAF3IP2, ZFP91-CNTF, IFTAP, SEPHS2, TMEM229B, MED10, TXNRD1, APOC2, ZCWPW1, RTL5, GLUL, FOXA2, KIF18A, TFAP2A, PPFIA1, ETAA1,
GRM1, UBL3, PAX8, SLC16A12, MAFB, SNX21, KLHL2, ZBTB22, SLC19A4P, CTNNBL1, KRT6C, DPY19L4, NFATC4, CSGALNACT1, MICALL1, MOS, AP2S1, GRHL2, R3HCC1L, RILP, L3MBTL3, CYP2S1, RAF1, PLPPR4, TMEM60,
MCF2L, RPS26, MC1R, SPC25, PPM1J, BRPF3, UQCC3, DNAJB5, PBX2, ASIC4, FRYL, PPEF1, ROM1, PAQR9, TGFB2, MCTP2, GALNT7, MED22, TWNK, AXDND1, NEMF, FGD2, ARHGEF3, NDUFA7, RBM39,
MAMDC2, SMOX, CRYZL1, NXN, ST6GALNAC3, SMAD4, CITED2, ALPL, MARCHF1, DPM3, FOXN3, CRHR1, NXPH1, SLC39A11, FGF5, PCGF1, RNF222, KLHL40, TMEM43, OR1A2, OR4C15, ZNF804A, CDK11A, PTPN12, RBSN,
SLC5A5, FGFR1, CCDC73, HOXD8, PI15, HMGN2, FRY, PNKD, RBM33, MORF4L1, IGHV3-15, HSD11B2, PRPSAP2, MIS18A, DDX28, VPS37C, HEATR4, SULF2, PARP3, SLC5A12, ZGPAT, CCDC74A, HLA-C, ZWINT, CLCN5,
KRTAP9-1, SRPX, RNF115, EPOP, PHEX, FAM149A, SFI1, OR1Q1, HPGD, ARHGAP22, NEIL2, DYRK3, COL5A1, SPMIP6, HMGA1, UROD, HOMER3, B3GNT9, HAUS5, IRS1, RCOR3, C5AR1, SMIM22, DPCD, ITGA7,
ADAM19, OR2F2, USP31, FASTKD5, PGCKA1, MUC15, UBE4B, PIP5K1B, NISCH, MEAK7, LHX3, MYO15B, YBEY, SPR, PPIC, SETD5, SCYGR6, TICAM1, ZFYVE19, VMA12, NTAN1, H2AX, UTP4, PAICS, LYSMD2,
FCHO1, GPX5, ART5, TXN2, ARRDC3, JUN, OAT, USP20, ZNF280D, CFAP36, DCC, MBD4, GBA1, TRIM74, LSM14B, TLR9, BFSP2, C5orf24, NYNRIN, DYNC2I1, TRAJ24, EIF4ENIF1, KLRC4-KLRK1, CAMKK2, FAXC,
NLRP3, BYSL, CISD3, FGD4, SGTA, R3HDM4, ORAI1, MKRN2OS, DAGLB, PSMC2, CIRSR, SUSD1, ZPR1, KRTAP5-3, GIMAP5, AKAP9, MAT1A, OR1M1, PTPRK, RPEL1, VAMP2, ABCF2, WIPI1, CAMK4, TTN,
MYCBP, ADH4, BAZ1A, PRDM15, CLDN5, PHF10, KDM5C, SRPK3, GCNA, B4GALNT1, TBC1D15, TRAJ50, SP5, RERG, CYP4F12, SCOC, GMFB, ZNF586, MPDZ, EIF4G2, SUCLG1, CMC4, NOPCHAP1, SRSF1, HEXD,
GABRA3, GAS7, PRR23C, SLC37A1, TRIM41, CLIC4, IKBKE, WAPL, FCRLB, PLEKHH1, FABP4, FDX1, HEXA, TATDN1, CCDC57, BMP6, NFS1, CAMK1, CLLU1, SYS1, CKAP4, ADAD1, MYO1H, TAS2R9, LYG1,
GREP1, AANAT, ADGRE1, TDRD1, TSEN2, ZNF563, TDG, MS4A18, PSEN2, HMSD, KANK2, ADPRHL1, KCNS3, FPR3, HAAO, PLVAP, ZNF423, PPP4R3B, CDH8, TXNL1, TESK2, C1GALT1, MISFA, SYTL1, NDUFB6,
TRAV1-1, CASTOR3P, TMEM266, CHMP4B, CHGA, DAG1, FNBP1L, MTFP1, SERPINF2, H1-5, ZFP14, SMG7, CFAP65, LIME1, SLC39A6, CNOT2, DUT, FBXL9P, ATP6V0E1, IL2RA, RYBP, CTNND2, ZDHHC11, TIMM13, ITGA4,
ESYT3, MZF1, PNRC1, ADAMTSL3, CRBN, SMS, DNPEP, AK5, NUF2, SLC3A1, POLR2K, ALDH5A1, PPIL6, TIGD2, LRRC45, GABRG3, ZNF675, KIAA0408, ALS2, KLRC1, FLII, STAB1, PARPBP, GOLT1B, SPATA2L,
CYP24A1, NGRN, DDX5, ERLIN1, ASB9, TRIQK, PHKB, AQR, MAN1C1, FZD6, SNAP47, CHD7, TMEM202, TSR2, FSTL3, FLRT3, IGF2BP2, SLC10A3, ABCA2, LAPTM4B, ELOC, PPP1R14A, DDX24, FKBP1A, RHBDD2,
POLR3K, SMIM33, GRAP2, CAND1, ATP8A2, FOXO6, ANO2, D2HGDH, IL22RA1, CCSER2, DNAJB7, HMOX1, ZNF511, BLTP3B, RLIM, GPR33, GTPBP3, FUT5, RPTOR, PIGY, PLCL1, ZXDA, ARHGDIA, AP3B2, PRND,
DNAJC2, OR6M1, CLDN6, ZNF630, SPATA7, CCL24, BUB3, SNRNP40, CABS1, MUSK, ZSCAN10, ZNF589, TRAF6, CACNA1F, ZNF69, PCDHB3, DNAJC11, CUX1, NACC1, TFPT, DHX29, ZNF181, N4BP3, SEC22C, GPCPD1,
KCNK16, DTD2, VAMP7, NDUFS5, PHETA1, MEA1, SLC26A6, FBXO6, ZNF436, PPP1R18, ABHD10, KCP, DRG1, RNF180, PXYLP1, PIERCE2, KRTAP10-2, VPS26A, SRSF2, SELENOH, PIK3CG, COL7A1, VPS16, PPIL1, MVP,
CDC25B, RTN4R, COQ7, ABHD14A, EML3, ENPP1, NLGN1, ENG, POLA2, NEURL4, ZHX3, POMT1, SLC12A3, LY6G5C, COPS3, SLC35F2, ZNF157, APOBEC3A, CFAP77, FBP2, VARS1, ZNF667, TOMM34, KCNJ11, RBM15,
EEF1AKMT4-ECE2, CILP, DOHH, DDX4, NHERF1, FADD, DLGAP3, XRCC4, ENTPD2, SPINK1, CCDC81, SETD7, FAM120A2P, COPA, KNTC1, RFC4, GRB10, FAM151B, RPS25, MED18, ZC3H10, PTGFR, OR13A1, SEC14L6, TREX2,
WNK2, TRBJ2-6, AMPD2, LLPH, YPEL1, RFC5, NUDT16, LONRF1, TNFRSF12A, CDKN2C, TBC1D14, OR4K17, EVI2B, GSX2, PCK2, DPYSL3, GPALPP1, COL22A1, THOC1, NAV3, VNN1, OLFM3, HOXA4, RSPH3, EIF2B4,
BAHD1, KRTAP2-1, MGAT5B, MCRS1, OR10P1, CHD9, GGA2, EPHA7, TLL2, DET1, AKAP6, SPRR2D, PYDC2, IFITM3, VPS51, CCR7, COX7A1, PDK3, KCTD20, TDRD10, FSTL5, C4orf54, TNPO3, GPR32, UBR3,
STAMBP, ZNRF1, OXSR1, HSPA12A, KIF3B, BORCS6, CCDC110, LTC4S, TRAF4, TRGV1, ZNF860, SCYGR3, SLC2A5, BAHCC1, RAD51AP1, STOML2, VAMP5, ZFP90, MBOAT1, BATF, NADSYN1, DCLRE1B, ACVR2A, ST8SIA6, OR6C76,
CARD14, MUC12, GXYLT1, ATOX1, CNTN3, NAP1L5, ZBED5, BTBD1, TBC1D2, OCIAD2, TBX19, MUC17, SERPINA1, MS4A1, SATB2, GEMIN4, ZMAT5, SLC25A34, PCSK1N, LDB1, CRCP, PARP6, C3orf38, FBXO3, C9,
TRAJ6, DDAH2, TRAPPC3L, SMIM14, MRPL35, AZIN2, CORIN, MPP2, CASP8, MT-ND4L, TACR2, C2CD4A, MTHFD2, MRPS10, SNORC, MYOCD, CCT7, PHF2, ERBIN, IGHD5-12, CALR, MAPK7, ZKSCAN8, TMEM222, SGSH,
NOL10, TFPI2, SCGB1D2, CHI3L2, CFAP210, CRTAM, OR8K3, P2RY6, GABARAPL1, ALG1, FAM47E, CKMT2, KNCN, APBA3, B4GALNT3, USP28, GATAD2B, GNPNAT1, FHDC1, CBX7, FLACC1, C1orf105, RNF150, GTF2A1, IGHJ6,
STAU1, KLK12, NIBAN3, VPS13B, NEU3, MYCBPAP, NLGN4Y, SIPA1L2, PRDM16, SMPD3, CNRIP1, HADHA, CEP68, DCP1A, SLC6A11, SEMA3E, CSPG5, ZBTB37, ZBTB40, SPECC1L, NDUFAF6, CDC42EP3, ADRA1D, FAM216A, CBLB,
ASZ1, BMP8A, NID2, NR4A1, KIF1A, ANTXRL, ENO1, ZC3H11D, VPS37D, TRBJ2-3, TRAJ38, ATL2, TRPC1, SLC8A1, CAVIN1, ATP6V1G2-DDX39B, CLDN4, CARD18, CCDC106, ACP6, C8G, ELOVL3, FAM221A, ADARB1, CLCN6,
RPS4X, KRCC1, NPAS2, HOXD1, MEGF6, ZDHHC2, NIPSNAP2, PPP1R26, ANKRD33, CSPG4, BUB1B, POLR2L, NRAP, LMX1B, PNPO, XPNPEP3, FAM174A, LIMK2, IGLV7-43, ABCC3, AREL1, PYURF, CEACAM4, GSDME, TMPO,
TIMM44, POU6F1, MAGEA8, CCDC6, FMO5, CYS1, EBI3, ACTL8, ARPC2, LRRC3C, MANBA, PHTF2, NAA30, LGALS7, TRAJ3, RHOA, DES, CSTB, SCD, ARHGAP35, FERRY3, ZFAND2A, FOXK2, DMPK, ZNF546,
PIEZO1, ADH7, CES3, MIGA1, C19orf73, OPN4, NRP1, THOC5, DPYSL5, TMEM145, MFSD11, F3, RAD52, SRPRB, ZNF606, LYPD8, TBX3, HTRA1, TMEM220, CCDC187, OTUB2, RPL6, MTM1, AGPAT5, SLC41A2,
NBPF14, LRRC19, TFDP2, DNER, TUBB2B, SIN3B, OSGIN1, GLP2R, RIN3, PRR11, OMG, NMS, HNRNPUL1, ZNF362, RAB27B, PPOX, C1GALT1C1, ASCC3, ARSJ, YBX3, DMTN, PLIN1, PDSS2, UBXN8, RCC2,
EFCAB6, APOL1, PPP2R5C, PNPT1, PSMB3, UNC80, INCA1, FSD2, RPL39, BLK, GAS6, ARSF, CDH19, HIPK1, DHRS4L2, HMX3, ATG14, MIA-RAB4B, BDH2, ZBTB46, RING1, B3GALNT1, PABIR2, CXCR6, MOSMO,
KCND1, OR5M3, CSNK1E, NXT1, PKD1L2, SIGLEC12, MRPL10, ZNF692, CPSF1, LAX1, FIP1L1, CBX5, PLPBP, CNOT11, KAT8, FAF1, NOS3, COL4A6, SLC22A15, NCOA3, TSHZ3, TAFA5, PPP4R3A, LRRTM2, DBF4B,
PSMA8, MMRN1, INCENP, TMEM209, TEAD1, TJP2, HLA-DMB, ELOVL2, TAPBPL, TMPRSS15, SKAP2, BCL9, GDPD2, JDP2, LRCH4, RBCK1, PDHA1, TRRAP, MMP9, TRAJ39, ERGIC1, UBR4, TMEM131, CSDE1, TTC4,
STIM2, FECH, ZNF146, CELF2, TTLL13, LNPEP, BEND7, MIF, PBK, FREM3, KMT5C, ZNF703, IMPDH1, PDE10A, PSMC3IP, SHISAL2B, TACC1, TASL, PSMG2, ZNF383, TRUB2, HSF4, CALCR, ZNF582, NCDN,
MED1, CLDN8, LIPJ, UBE2F-SCLY, SIPA1L3, AXL, PRDX4, FCER2, PRKAB1, GPR6, PALM2AKAP2, GRIPAP1, PLAC1, DYRK2, TMEM67, KRTCAP3, DAPK3, DBT, ZSCAN9, NFYA, MTFR1, E2F5, NAA80, IGSF8, SPDYA,
HTR7, PAH, ARHGEF6, CNST, ABCD3, NIPAL2, EFHD1, PCDHB9, TUT4, TUBA4A, DPP3, PIAS1, TXNDC12, CCL1, DRC8, BZW1, CCNP, SREK1, GUF1, LURAP1L, ARFGEF3, RNF149, SLC35G2, CDH5, OGA,
FMO2, CAMTA2, DNAJC5B, TMEM255B, RASGRP2, VPS29, CITED1, SLC2A2, ZNF24, CCDC7, JMJD1C, ASB10, NANS, NUP153, EID2B, MNX1, TNRC6B, ITIH4, BUD23, FASN, P2RX6, ADCY5, ZGLP1, BRF1, ATIC,
PRAG1, TNS2, RD3L, POLR3G, METTL27, ALG14, F12, NDE1, TGOLN2, CHAC2, GALNS, CAGE1, VPS9D1, TRBV20-1, MAPKAP1, ST3GAL5, NBAS, RIBC1, ZNF804B, EPHX1, LTN1, LTBP2, HNRNPA1L2, OXA1L, PPARG,
CRIPTO, AIPL1, GADD45B, DHFR2, SMC5, TMEM154, CLK2, ABCA13, DHX16, SALL2, APMAP, NTHL1, BCO2, SYCE1, ARL15, TRGJP2, CLGN, ZBTB7C, HEXIM1, RASSF5, EFHC2, POPDC2, CEP70, CENPA, ABI2,
CEP290, IFNAR2, CD36, ACTR3B, OBSCN, SELENOF, SNX33, ANGPTL1, HMGA2, TCEA2, MAGEB10, DPF3, TMEM126A, POLR3A, PTPRC, SUSD3, RIPOR3, GCA, FAM177B, CFAP73, ACVRL1, PSMC3, MRPL54, CLDN34, HTR4,
GPNMB, GUSB, ZNF550, SENP8, ARFGAP2, ZNF474, ZNF385B, ERICH4, PIK3C3, CDKAL1, PDE4A, PTAFR, DPP7, HEATR5B, PGA3, ZNF346, TGDS, MRPS16, NRG1, XIRP2, SYNE2, SERPING1, IGLV3-16, CROT, MAN2A2,
MCEE, MTIF3, COX19, ALDH4A1, ZNF711, ALS2CL, PMF1, GLIPR1, CLSPN, FGL2, UBP1, TMEM247, C10orf143, ANKRD20A8P, SNX25, TEC, ZCCHC18, GLI4, RBBP6, TGM7, ENTPD4, FGF1, ATP2B1, IL4I1, UFL1,
OR5B3, SMTN, ACTR3C, TLE3, MPND, IFT25, DARS1, MAPK13, MAPK9, LRRC2, CAPN1, PARP14, DCAF5, MTMR3, H2BC18, PRSS23, ZPBP, C10orf62, ACSM1, MUC19, ARID1B, SAP18, DHX35, THAP4, PRRT1B,
ZNF764, ZNF829, ESRP1, ATP7A, ZNF687, PCDHGA8, SNX3, RDH13, MAP2K4, ELMO1, ZNF689, IL12A, SSX7, ABTB2, SLC25A16, KRTAP20-2, IKZF3, ABCC8, NDUFAF1, CPXCR1, C13orf46, CDC14B, PSMD4, ATAD3B, TRIP11,
BCAR3, CHCHD6, TUBA1C, EYA1, TSR1, UBE2T, DYNC1H1, KDM4D, SNRPB2, ANP32E, PHACTR2, PTDSS1, ANKRD60, UBE3B, NTSR1, CLDN2, NRDC, NDUFAF8, SGPL1, DYNLRB1, ZNF470, OSGEPL1, DUSP13B, C18orf63, ZNF839,
SNAPC2, JCHAIN, PCLO, ZFP82, SPRING, RCN2, BCL10, SLC22A4, RHOJ, KRTDAP, ESPN, BCL2L10, SLC60A2, ETFB, HSD17B11, SSC5D, ACTR6, CD22, ACSL1, TTLL12, LEPROT, TLR4, SRPK2, RHOQ, CATSPERE,
NPC1L1, KDM7A, SYAP1, FLT1, DGCR8, KRTAP19-7, CDH10, TINAG, ADAMDEC1, CDH1, ZNF800, ZNF609, UBXN11, MXD1, CHKA, KIF27, STRIP2, TGFBI, ERI2, FPR2, FBXO30, SSRP1, C22orf23, INPP5F, PRMT9,
PSME1, CFAP144, BMAL2, RABIF, LGALS2, KIFBP, ALOX12, ATP6V1A, ARMC6, EEPD1, SMCO3, WDR47, IFNA1, ZNF461, SERPINB7, NKAPL, FFAR4, RNF126, CENPU, DNMT3B, TMEM71, CENPM, PDCD7, OR1L1, ROGDI,
MPPED2, YOD1, FAM161B, METTL14, G6PC2, RNF185, RAB40B, HEATR5A, NR1H4, MRO, CDCA8, ADAT2, EXOC3L2, CMYA5, GSN, MYD88, PMM1, TLCD3A, CFAP299, PPARA, CCNT2, CGGBP1, NOVA2, PTPN1, ACADSB,
H4C1, PDGFC, KNG1, ZNF626, RHOT2, SMTNL2, HMGN3, SCARB1, TERF1, S1PR1, CPS1, KRTAP22-1, SLX4IP, SNX20, TMPRSS11F, TMIE, FHL1, PAXIP1, ALDH1L2, CPEB1, METTL13, GARRE1, MRM2, AKAP11, COL4A2,
DKFZp434P228, GUCA1B, SPOPL, WHAMM, CUL2, TSPAN13, MEIS2, QDPR, PSMD2, STAU2, KCNMB3, EVI5L, DDX39A, PSMA4, CDK2, SMCHD1, HMGN5, MT-ND1, MAP3K12, WFDC2, PATZ1, DAND5, SNAP23, ARRDC5, NOL12,
PSIP1, OTP, A4GALT, IGFLR1, MID1, DIO1, UBAC1, WASHC5, PLBD2, RBM34, COQ10B, TOP3B, RUFY4, TAS2R14, MARS2, NSL1, SLC36A3, ANXA11, ZNRD2, PCBP1, RPS2, FAM162B, NKX2-1, CREB3L4, IGLJ4,
BASP1, SIRPA, CUL5, RAD54L2, HSD3B7, SUN3, HBG2, WWC2, SHROOM2, KCNN4, SLC7A6OS, CXCL5, LMTK2, SMIM39, TTC36, TRIM40, APOD, FRS3, HTRA2, CLUL1, MS4A14, CTXN3, SRPRA, RPL23, CARNS1,
RPL36AL, ORC6, METTL25, WDR53, BTBD6, TP53I13, RGS20, DIRAS2, GALC, CCSAP, FHL5, SGK1, ITLN2, CASP7, AKR1C2, HELLS, PTGES3, METRNL, TERF2IP, LSAMP, BCHE, ATG9B, EMC6, CDH12, IL22,
BCORL1, UBB, SPATA18, SKA2, DSTYK, CHMP4A, STARD6, SLCO1B3, C2orf80, OTUD7B, C8orf76, SYN3, PCGF5, PRMT5, UQCC2, YIF1A, PGBD1, MAPK15, ZNF398, CLEC3A, GPR137C, PCDHGA9, CHRM4, WDR35, IGKJ1,
RHBG, RRP12, SPNS3, POSTN, GNG5, MED16, TMEM121B, UBA6, ERCC5, POLRMT, CCL13, CEP55, C14orf132, OR2W3, NGFR, MAN2A1, XKR6, KRT80, HKDC1, ARPC5L, RTEL1, SPINT2, CORT, FKBPL, ABHD13

Transcription factor: CEBPB (CCAAT enhancer binding protein beta)
